cell tip growth
Homo sapiens, Gene Ontology annotations

Growth that occurs specifically at the tip of a cell.

Identifier: GO:0009932
Parent terms: is a unidimensional cell growth
Aspect: biological process
Evidence codes: IEA electronic annotation

Genes annotated directly (1):
- EDN2 (endothelin 2): involved in, IEA
